Organism: Homo sapiens
Source: Gene Ontology annotations
Aspect: molecular function
Evidence codes: IBA biological aspect of ancestor; IEA electronic annotation; IPI physical interaction

Genes annotated directly (2):
- AVPR1A: enables, IEA
- AVP: enables, IPI with AVPR1A PMID:18402937; IBA; IEA

GO term: V1A vasopressin receptor binding
Binding to a V1A vasopressin receptor.
Identifier: GO:0031894
Parent terms: is a vasopressin receptor binding
